# immunodeficiency 125

Organism: Mus musculus
Source: Alliance of Genome Resources disease annotations
Evidence codes: IEA electronic annotation

A B cell deficiency that is characterized by recurrent diarrhea and failure to thrive beginning in infancy followed by recurrent bacterial, viral, and fungal infections and that has material basis in homozygous mutation in the FLT3LG gene on chromosome 19q13.

Associated genes (1):
- Flt3l (FMS-like tyrosine kinase 3 ligand): implicated via orthology, IEA based on FLT3LG (Hsa)

Identifier: DOID:0061091
Synonyms: IMD125
Parent terms: is a autosomal recessive disease; is a B cell deficiency
